# poor metabolism of thiopurines 1

Organism: Homo sapiens
Source: Alliance of Genome Resources disease annotations
Evidence codes: IAGP association of genotype and phenotype

A poor metabolism of thiopurines that has material basis in homozygous or compound heterozygous mutation in the TPMT gene on chromosome 6p22.

Associated genes (1):
- TPMT (thiopurine S-methyltransferase): implicated, IAGP

Identifier: DOID:0061004
Synonyms: THPM1; TPMT-RELATED CONDITION
Parent terms: is a poor metabolism of thiopurines
